Organism: Homo sapiens
Source: ChEA3 tissue library, fibroblast
Content: genes co-expressed with the factor in samples of this tissue

Co-expressed genes (300):
NDUFC2, FAM133A, GNG5, SNRPE, EID1, KRT10, UBE2D3, GLRX2, SELENOF, CMC1, CALM2, AP3S1, SRP14, SH3BGRL, METTL5, RAB1A, ARF4, PDCD5, AK6, UBLCP1, LYPLAL1, RAB2A, GTF3C6, RAP1B, DSTN,
SNX3, RAMAC, ATP5MK, HSBP1, TOMM5, POLR2K, PPA1, NDUFA5, PYURF, MORN2, NDUFB3, TCEAL8, GTF2A2, LY96, PAIP1, RAB18, TXNDC17, C18orf32, SPCS2, CAPZA2, PSMA2, HNRNPH2, SMN2, PPA2, MRPS18C,
FKBP3, PSMA4, SUMO1, TXNDC9, LSM5, TMEM70, TCEAL9, VBP1, KGD4, PFN2, ARLN, ITM2B, ARPC5, VAPA, SVIP, C15orf61, RBIS, TSPAN3, MED4, IER3IP1, SNRPG, SYF2, COX6C, CACYBP, EEF1E1,
GNG11, DCTN6, PDCD10, PTGES3, TXNL1, YWHAZ, ZFAND6, DPY30, SSB, SKP1, CNBP, NDUFAF4, TFG, SMIM15, SRP9, BCAS2, YWHAQ, COX16, MRPL1, CETN3, C1orf56, CCDC90B, ZCRB1, MRPL33, NDUFAB1,
GABARAPL2, LAMTOR5, PPP2R3C, MAGEA3, MRPL13, DNAJA1, PIGF, GLRX3, CD164, RWDD4, H3-3B, MRPL22, REEP5, SDCBP, TMCO1, VPS29, ERLEC1, SUB1, TP53RK, EMC4, RPF1, MOB4, RP11-345J4.5, DNAJB9, CYCS,
NDUFB6, NDUFC1, MOCS2, CHURC1, PSMA3, TES, CHMP5, SERP1, CD59, SCCPDH, UBE2D1, MTRNR2L12, PTS, UBE2E3, ATG3, C14orf119, SBDS, MCTS1, TIMM17A, SEC61G, HNRNPH1, UNC50, NDUFA1, TAF9, CHMP2B,
VTA1, PSMD10, PPCS, SELENOT, COMMD3, DNAAF2, CTD-2021K4.1, YAE1, KATNBL1, SEM1, UBE2D2, PAIP2, SRP19, STK17A, PSMD14, GPN3, ARL14EP, TMEM230, MORF4L2, NUDT5, DCUN1D5, ATP6AP2, RWDD1, PCMT1, STMP1,
NEMF, DNAJC19, CNN3, WTAP, GHITM, SLC38A6, CCDC112, DCAF13, UQCRQ, ACTR6, CHCHD1, GOLT1B, BTF3L4, COMMD6, ECHDC1, ZNF706, MRPL19, MPLKIP, BCAT1, NBDY, NUCB2, TIMM9, HACD1, HPF1, MRPS10,
EXOSC3, ISCA2, RBMY2QP, MPHOSPH6, GCSH, SIGLEC22P, MRPS35, MCUB, MTX2, TSG101, BLOC1S2, FDX2, PDCD6, MNAT1, PPP2CA, METAP2, ATP5MG, MCIDAS, PSMC6, COX11, TMEM126B, TMEM167A, ZNF271P, ALG5, ORMDL1,
BID, UBE2V2, ARPC2, TSPAN6, AMH, LLPH, CNOT7, ATP5F1E, HSPE1-MOB4, NME7, SAP18, CWC15, PSMG1, GOLGA7, BZW1, OSTC, C1D, EIF1B, MPC2, TSEN15, NOL7, SSBP1, RP11-551L14.7, MED21, MT-ND4L,
COPS8, EAPP, SPEM1, TMEM59, SCOC, UTP11, SS18L2, UBE2E2, CTD-2318O12.1, LSM8, PRKRA, ITFG1, METTL23, ERP44, KDELR3, UFM1, NDUFS4, UBQLN2, PTRH1, VCF1, CSAG1, GGPS1, RPF2, RPP40, TMEM9B,
TIGAR, TMEM218, GINM1, MTG1, ZBED11, RWDD3, DHRSX, VRK2, PSMD12, VPS26A, TMEM126A, UQCR11, COQ10B, CMTM6, GNG10, MRPS14, EXOC6, ARMC1, SF3B6, MIEN1, CLDND1, SEPTIN7, CGRRF1, ATP5MC3, CEP15

Transcription factor: XPA (XPA, DNA damage recognition and repair factor)
